Aethalodelphis obscurus: curated Gene Ontology annotations
Source: UniProt-GOA
Evidence codes: ISS sequence or structural similarity

mitochondrial inner membrane (cellular component, GO:0005743)
- MT-CYB (Cytochrome b): located in, ISS
